Disease: congenital myopathy 4A
Species: Homo sapiens
Database: Alliance of Genome Resources disease annotations
Description: A congenital myopathy that is characterized by skeletal muscle weakness, particularly in the muscles of the shoulders, upper arms, hips, and thighs.
Identifier: DOID:0080102
Synonyms: CFTD; CMYO4A; congenital fiber-type disproportion; congenital myopathy 4A, autosomal dominant; congenital myopathy with fiber-type disproportion; SEPN1-related disorders
Parent terms: is a autosomal dominant disease; is a physical disorder; is a congenital myopathy
Evidence codes: IAGP association of genotype and phenotype

Associated genes (1):
- TPM3 (tropomyosin 3): implicated, IAGP
